Gene set: MP_ABSENT_OLFACTORY_BULB
Species: Mus musculus
Database: MSigDB 2026.2.Mm, Mammalian Phenotype Ontology
Description: absence of the forebrain region that coordinates neuronal signaling involved in the perception of smell; it receives input from the sensory neurons and outputs to the olfactory cortex
Exact source: MP:0003451

Members (17):
- Chd7 (chromodomain helicase DNA binding protein 7)
- Chtop (chromatin target of PRMT1)
- Csk (c-src tyrosine kinase)
- Dhx35 (DEAH-box helicase 35)
- Fgf8 (fibroblast growth factor 8)
- Gli3 (GLI-Kruppel family member GLI3)
- Lrp2 (low density lipoprotein receptor-related protein 2)
- Ncoa6 (nuclear receptor coactivator 6)
- Ndst1 (N-deacetylase/N-sulfotransferase (heparan glucosaminyl) 1)
- Nosip (nitric oxide synthase interacting protein)
- Otx2 (orthodenticle homeobox 2)
- Pax6 (paired box 6)
- Pgap1 (post-GPI attachment to proteins 1)
- Phgdh (3-phosphoglycerate dehydrogenase)
- Psph (phosphoserine phosphatase)
- Rpgrip1l (Rpgrip1-like)
- Ttc21b (tetratricopeptide repeat domain 21B)
